Partial atrioventricular canal
Homo sapiens, DisGeNET, curated associations

UMLS: C0344735
Class: Congenital Abnormality

Associated genes (4):
- GATA4 (GATA binding protein 4): score 0.40; ORPHANET; 3 papers
- GATA6 (GATA binding protein 6): score 0.30; ORPHANET; 1 papers
- NR2F2 (nuclear receptor subfamily 2 group F member 2): score 0.30; ORPHANET; 1 papers
- CRELD1 (CRELD disulfide isomerase 1): score 0.30; ORPHANET; 3 papers
